GO term: L-glutamate gamma-semialdehyde dehydrogenase (NAD+) activity
Species: Homo sapiens
Database: Gene Ontology annotations
Description: L-glutamate 5-semialdehyde + NAD+ + H2O = L-glutamate + NADH + 2 H+.
Identifier: GO:0003842
Parent terms: is a aldehyde dehydrogenase (NAD+) activity
Aspect: molecular function
Evidence codes: IBA biological aspect of ancestor; IDA direct assay; IEA electronic annotation; TAS traceable author statement

Genes annotated directly (1):
- ALDH4A1 (aldehyde dehydrogenase 4 family member A1): enables, IDA PMID:22516612; TAS PMID:8621661; IEA; IBA
